Organism: Homo sapiens
Source: Harmonizome dataset CCLE Cell Line Gene CNV Profiles
Set type: cell line
Association: gene-cell line associations by copy number variation of gene across cell lines
Measurement: copy number variation by microarray

High copy number (44):
- TRAK1 (trafficking kinesin protein 1)
- C16orf82 (chromosome 16 open reading frame 82)
- LHFPL3 (LHFPL tetraspan subfamily member 3)
- SNORD115-8 (small nucleolar RNA, C/D box 115-8)
- SNORD115-7 (small nucleolar RNA, C/D box 115-7)
- SNORD115-6 (small nucleolar RNA, C/D box 115-6)
- SNORD115-4 (small nucleolar RNA, C/D box 115-4)
- SNORD115-11 (small nucleolar RNA, C/D box 115-11)
- SNORD115-43 (small nucleolar RNA, C/D box 115-43)
- SNORD115-36 (small nucleolar RNA, C/D box 115-36)
- SNORD115-29 (small nucleolar RNA, C/D box 115-29)
- SNORD115-3 (small nucleolar RNA, C/D box 115-3)
- DRC4 (dynein regulatory complex subunit 4)
- LPA (lipoprotein(a))
- SNORD109A (small nucleolar RNA, C/D box 109A)
- SNORD109B (small nucleolar RNA, C/D box 109B)
- SNORD115-12 (small nucleolar RNA, C/D box 115-12)
- SNORD115-5 (small nucleolar RNA, C/D box 115-5)
- SNORD115-9 (small nucleolar RNA, C/D box 115-9)
- SNORD115-10 (small nucleolar RNA, C/D box 115-10)
- ULK4 (unc-51 like kinase 4)
- CTDSPL (CTD small phosphatase like)
- DUSP22 (dual specificity phosphatase 22)
- DEFA3 (defensin alpha 3)
- DEFT1P2 (defensin theta 1, pseudogene 2)
- DEFT1P (defensin theta 1, pseudogene)
- DEFA1B (defensin alpha 1B)
- DEFA1 (defensin alpha 1)
- MGAT5 (alpha-1,6-mannosylglycoprotein 6-beta-N-acetylglucosaminyltransferase)
- ALK (ALK receptor tyrosine kinase)
- ATP2B2 (ATPase plasma membrane Ca2+ transporting 2)
- KRT83 (keratin 83)
- LRRC69 (leucine rich repeat containing 69)
- LINC00965 (long independently transcribed non-coding RNA 965)
- BAHCC1 (BAH domain and coiled-coil containing 1)
- INPP4B (inositol polyphosphate-4-phosphatase type II B)
- IL1RN (interleukin 1 receptor antagonist)
- IGFBP7-AS1 (IGFBP7 antisense RNA 1)
- FAM66B (family with sequence similarity 66 member B)
- OCM2 (oncomodulin 2)
- CDH7 (cadherin 7)
- MIR646HG (MIR646 host gene)
- LRP5L (LDL receptor related protein 5 like (pseudogene))
- MGAM (maltase-glucoamylase)

Low copy number (60):
- PSMA3-AS1 (PSMA3 antisense RNA 1)
- ARID4A (AT-rich interaction domain 4A)
- REG1B (regenerating family member 1 beta)
- KCNK10 (potassium two pore domain channel subfamily K member 10)
- DLEU7 (deleted in lymphocytic leukemia 7)
- ESRRG (estrogen related receptor gamma)
- ST13P4 (ST13, Hsp70 interacting protein pseudogene 4)
- NOL10 (nucleolar protein 10)
- DYNC1H1 (dynein cytoplasmic 1 heavy chain 1)
- SLC25A15 (solute carrier family 25 member 15)
- CCDC91 (coiled-coil domain containing 91)
- TMEM63C (transmembrane protein 63C)
- SLCO1B1 (solute carrier organic anion transporter family member 1B1)
- TPTE2P5 (TPTE2 pseudogene 5)
- MED15 (mediator complex subunit 15)
- CALM3 (calmodulin 3)
- PAMR1 (peptidase domain containing associated with muscle regeneration 1)
- REG3G (regenerating family member 3 gamma)
- VAV3 (vav guanine nucleotide exchange factor 3)
- CLSTN1 (calsyntenin 1)
- KANSL1-AS1 (KANSL1 antisense RNA 1)
- KCTD1 (potassium channel tetramerization domain containing 1)
- LEPROT (leptin receptor overlapping transcript)
- LEPR (leptin receptor)
- OR4K1 (olfactory receptor family 4 subfamily K member 1)
- MGAT5B (alpha-1,6-mannosylglycoprotein 6-beta-N-acetylglucosaminyltransferase B)
- OR4K2 (olfactory receptor family 4 subfamily K member 2)
- EMCN (endomucin)
- HLA-DQB2 (major histocompatibility complex, class II, DQ beta 2)
- RGS6 (regulator of G protein signaling 6)
- OR4K5 (olfactory receptor family 4 subfamily K member 5)
- KANSL1 (KAT8 regulatory NSL complex subunit 1)
- ZNF827 (zinc finger protein 827)
- ACACB (acetyl-CoA carboxylase beta)
- ARHGAP10 (Rho GTPase activating protein 10)
- GPRC5A (G protein-coupled receptor class C group 5 member A)
- TSNARE1 (t-SNARE domain containing 1)
- NR3C2 (nuclear receptor subfamily 3 group C member 2)
- CTDP1 (CTD phosphatase 1)
- FOCAD (focadhesin)
- EPSTI1 (epithelial stromal interaction 1)
- LOC643733
- CYP1B1-AS1 (CYP1B1 antisense RNA 1)
- PDE4B (phosphodiesterase 4B)
- NINJ2 (ninjurin 2)
- LRRC19 (leucine rich repeat containing 19)
- NLGN1 (neuroligin 1)
- PLAA (phospholipase A2 activating protein)
- IFT74 (intraflagellar transport 74)
- PANK4 (pantothenate kinase 4 (inactive))
- LRRC4C (leucine rich repeat containing 4C)
- CAAP1 (caspase activity and apoptosis inhibitor 1)
- ST6GAL1 (ST6 beta-galactoside alpha-2,6-sialyltransferase 1)
- LOC100190986 (uncharacterized LOC100190986)
- NPIPB3 (nuclear pore complex interacting protein family member B3)
- GNG7 (G protein subunit gamma 7)
- SLC7A5P2 (solute carrier family 7 member 5 pseudogene 2)
- SMG1P3 (SMG1 pseudogene 3)
- WIPF3 (WAS/WASL interacting protein family member 3)
- IFNA4 (interferon alpha 4)

Gene list: SNU201
cell line derived from central_nervous_system (Cancer Cell Line Encyclopedia)
